Organism: Homo sapiens
Source: Gene Ontology annotations
Aspect: biological process
Evidence codes: IEA electronic annotation; IMP mutant phenotype; ISS sequence or structural similarity

Genes annotated directly (3):
- PTPN2 (protein tyrosine phosphatase non-receptor type 2): involved in, ISS
- STAP1 (signal transducing adaptor family member 1): involved in, ISS; IEA
- TREM2 (triggering receptor expressed on myeloid cells 2): involved in, IMP (occurs in microglial cell) PMID:33097708

GO term: negative regulation of macrophage colony-stimulating factor signaling pathway
Any process that stops, prevents or reduces the frequency, rate or extent of macrophage colony-stimulating factor signaling pathway.
Identifier: GO:1902227
Synonyms: down regulation of M-CSF signaling pathway; down regulation of macrophage colony-stimulating factor signaling pathway; down regulation of macrophage colony-stimulating factor signalling pathway; down-regulation of M-CSF signaling pathway; down-regulation of macrophage colony-stimulating factor signaling pathway; down-regulation of macrophage colony-stimulating factor signalling pathway
Parent terms: is a negative regulation of cytokine-mediated signaling pathway; is a regulation of macrophage colony-stimulating factor signaling pathway
Regulates: negatively regulates macrophage colony-stimulating factor signaling pathway
